# cellular response to mechanical stimulus

Organism: Arabidopsis thaliana
Source: Gene Ontology annotations
Aspect: biological process
Evidence codes: IEP expression pattern; IMP mutant phenotype

Any process that results in a change in state or activity of a cell (in terms of movement, secretion, enzyme production, gene expression, etc.) as a result of a mechanical stimulus.

Genes annotated directly (4):
- AT5G55860 (weak chloroplast movement under blue light protein (DUF827)): acts upstream of or within, IMP PMID:30291188
- MCA1 (PLAC8 family protein): acts upstream of or within, IMP PMID:17360695
- GLR3.4 (glutamate receptor 3.4): involved in, IEP PMID:15864638
- AT4G18570 (Tetratricopeptide repeat (TPR)-like superfamily protein): acts upstream of or within, IMP PMID:35975703

Identifier: GO:0071260
Synonyms: cellular mechanical stimulus response
Parent terms: is a response to mechanical stimulus; is a cellular response to abiotic stimulus; is a cellular response to external stimulus
